Organism: Homo sapiens
Source: Gene Ontology annotations
Aspect: biological process
Evidence codes: IEA electronic annotation

Genes annotated directly (2):
- SLC35D1 (solute carrier family 35 member D1): involved in, IEA
- SLC35D2 (solute carrier family 35 member D2): involved in, IEA

GO term: UDP-glucuronate transmembrane transport
The directed movement of UDP-glucuronic acid into, out of or within a cell, or between cells, by means of some agent such as a transporter or pore. UDP-glucuronic acid is a substance composed of glucuronic acid in glycosidic linkage with uridine diphosphate.
Identifier: GO:0015787
Synonyms: UDP-glucuronic acid transmembrane transport
Parent terms: is a pyrimidine nucleotide-sugar transmembrane transport; is a carboxylic acid transmembrane transport
